Organism: Homo sapiens
Source: Human Protein Atlas

Genes (161):
ACD AEN AMMECR1 ANGPTL6 ANKS3 ANO9 APOBEC3D ARB2A ARHGAP11A ARID5B ARL4A AURKB BBS1 BIRC3 BIRC5 BRIP1 C17orf67 CARF CCDC34 CCNB2 CCR6 CD70 CDC20 CDC45 CDCA2
CDCA5 CDCA7 CDCA8 CDK1 CDK5RAP2 CDKAL1 CDKN2A CDKN3 CENPM CENPS-CORT CNKSR1 CRYZ CTNNAL1 CYP20A1 DLGAP5 DSCC1 DTL EED EEF2KMT EFCAB7 ENSG00000249240 ENSG00000284554 EPS15 ETAA1 EXOC6B
EYA3 EZR FAF1 FAM53B FAN1 FBXL14 FBXO31 FTO FXYD1 GEMIN4 GINS4 GPR15 GPR25 GTSF1L H1-1 H3C2 H3C7 H3C8 HELLS HOXB7 HSDL1 ITGB1 ITPR3 JADE2 KHDC1
KIAA1143 KIF11 KIF20A LIG1 LRPPRC MARS2 MCM10 MCM2 MCM3 MECR MFGE8 MRPS30 MS4A15 MSC NAA30 NEK2 NHEJ1 NRIP2 NSUN6 OGN ORC6 PASK PCBP4 PCLAF PIMREG
PITPNB PKMYT1 PLK1 POLE2 POLR3E PPIAL4G PRG4 PSMA8 PTTG1 R3HCC1L RAD51 RFC5 RGPD2 RHEBL1 SACK1D SACK1G SASS6 SAXO4 SCAF8 SESN3 SGCB SHMT1 SLAMF1 SLC25A42 SLC35F2
SLCO4A1 SMARCAD1 SMIM35 SNED1 SPAG5 SPC24 SPTAN1 STX1A TCEA1 TCF19 TEX10 TK1 TMEM244 TNFRSF19 TOX TPX2 TRAK2 TROAP TSHR TSNARE1 TUBB2A UBE2C UBE2T USP54 WBP11
WTAP ZC3H12D ZFP69B ZNF250 ZNF251 ZNF253 ZNF76 ZNF805 ZNF92 ZSCAN22 ZSWIM3

Gene class: Blood expression cluster 16: Non-specific - Cell proliferation
